# GTPase activator activity

Organism: Xenopus laevis
Source: Gene Ontology annotations
Aspect: molecular function
Evidence codes: IEA electronic annotation; ISS sequence or structural similarity

Binds to and increases the activity of a GTPase, an enzyme that catalyzes the hydrolysis of GTP.

Genes annotated directly (4):
- arhgap19.L (Rho GTPase activating protein 19 L homeolog): enables, ISS
- ralbp1.S (ralA binding protein 1 S homeolog): enables, IEA; ISS
- rgs1.L (regulator of G-protein signaling 1 L homeolog): enables, ISS
- rp2.S (RP2, ARL3 GTPase activating protein S homeolog): enables, IEA; ISS

Genes annotated directly: enables, IEA (187):
depdc1b.S, srgap2.L, dlc1.L, arhgap17.S, rasa3.L, agap1.L, stard13.S, arhgap10.L, tbc1d10a.S, tbc1d17.L, pik3r2.L, adap1.S, bcr.L, rasa1.L, tbc1d20.L, arfgap2.L, arfgap1.S, agfg1.L, rabep1.L, arhgap44.S, rap1gap2.S, smcr8.S, adap2.S, chm.S, arhgap22.L,
ect2.S, tbc1d15.S, fam13b.S, arhgap26.S, racgap1.2.L, arfgap2.S, racgap1.L, rab3gap1.S, sh3bp1.L, inpp5b.L, arhgap45.L, tsc2.L, racgap1.S, abr.S, arfgap1l.S, chn2.S, chn2.L, rabep2.L, arhgap21.S, arfgap3.L, pik3r1.L, sipa1.L, rp2.L, acap3.L, agap2.L,
rasa4.S, arhgap20.S, fam13b.L, arhgap31.S, rgs10.S, srgap2.S, pik3r2.S, rap1gap2.L, arhgap25.S, depdc1b.L, arhgap36.L, arhgap40.L, flcn.S, rab3gap1.L, arhgap5.S, arhgap35.L, arhgap44.L, arhgap1.L, git2.L, stard8.L, rasa1.S, asap3.L, ophn1.L, srgap3.L, arhgap4.L,
arhgap8.L, chn1.L, arhgap29.S, arhgap9.L, adap2.L, rasa3.S, arhgap20.L, ocrl.L, arhgap28.L, agap2.S, arhgap31.L, sgsm2.L, ect2.L, chm.L, arhgap29.L, arhgap23.L, tbc1d17.S, arhgap42.L, sipa1l1.S, arhgap9.S, smcr8.L, arhgap6.L, adap1.L, rasal1.L, agfg1.S,
acap3.S, rgs14.L, arhgap12.S, smap1.S, rabgap1l.S, git1.L, ralgapb.L, myo9a.S, syde2.L, asap2.L, asap2.S, smap2.S, tbc1d20.S, smap1.L, arhgap23.S, arhgef1.S, sgsm2.S, sipa1l3.L, tbc1d10a.L, rabgap1l.L, depdc1.S, evi5.L, arhgap11a.2.L, rgs10.L, sipa1l1.L,
adap1l.L, arhgap28.S, ocrl.S, arhgap40.S, myo9b.S, agap1.S, acap1.S, arhgap32.L, ralgapa2.L, arhgap32.S, fam13a.L, tbc1d20.2.L, arhgap17.L, arhgap5.L, arhgap26.L, arhgap27.S, rangap1.S, rabep1.S, rgs6.L, arap3.L, arhgap1.S, rangap1.L, arhgap11a.2.S, arhgap18.L, arhgap11a.L,
gmip.L, ralgapa2.S, arhgap42.S, abr.L, acap2.S, syde2.S, arhgap30.L, arhgap20b.L, stard13.L, rasa2.L, evi5l.L, arfgap3.S, srgap1.S, srgap3.S, arhgap35.S, acap2.L, nf1.S, dlc1.S, nf1.L, depdc1.L, smap2.L, rgs14.S, ralbp1.L, bcr.S, arfgap1.L,
rabgap1.S, srgap1.L, arhgap10.S, rgs12.S, ralgapa1.L, git1.S, tbcd.L, arhgap30.S, rasa4.L, arhgap25.L, arhgap27.L, tbc1d15.L

Identifier: GO:0005096
Synonyms: GAP activity
Parent terms: is a enzyme activator activity; is a GTPase regulator activity
